Organism: Homo sapiens
Source: DisGeNET, all sources
Class: Finding

Score 0.1 to 0.3 (7):
SLC2A1 POMT1 GMPPB POMT2 POMGNT1 FKRP POMK

Disease: Decreased thalamic volume
UMLS: C4022771
